# Arid5a (AT-rich interaction domain 5A)

Organism: Mus musculus
Source: TransmiR v3, ChIP-seq

Level 1: binding at a predicted promoter (3):
mmu-mir-6546, mmu-mir-101c, mmu-mir-12196

Level 2: binding at a promoter supported by high-throughput data (3):
mmu-mir-6955, mmu-mir-7090, mmu-mir-7655
